Relations of Homo sapiens PTAR1 in curated interaction databases, through Pathway Commons

PTAR1 interacts with CCDC90B (BioGRID) [PMID 32877691]; CCT7 (IntAct/BioGRID) [PMID 30021884]; EXOSC1 (IntAct/BioGRID) [PMID 28514442, 33961781]; HRAS (IntAct) [PMID 30194290]; KRAS (IntAct) [PMID 30194290]; MCUR1 (BioGRID) [PMID 32877691]; MTNAP1 (BioGRID) [PMID 32877691]; NRAS (IntAct/BioGRID) [PMID 30194290]; NXT2 (IntAct/BioGRID) [PMID 28514442, 33961781]; PGGT1B (BioGRID) [PMID 35831314]; PHB2 (BioGRID) [PMID 34079125]; PRKN (BioGRID) [PMID 35256949]; RAB26 (BioGRID) [PMID 33961781]; RABGGTB (IntAct/BioGRID) [PMID 26186194, 28514442, 33961781, 35271311]; SKP1 (BioGRID) [PMID 33961781]; SLC25A51 (BioGRID) [PMID 32877691]; SSX2IP (IntAct/BioGRID) [PMID 26638075]; SURF1 (BioGRID) [PMID 32877691]; TRIM67 (BioGRID) [PMID 36215168]; VAPA (IntAct/BioGRID) [PMID 26496610]; YIPF5 (IntAct/BioGRID) [PMID 26496610]; YKT6 (IntAct/BioGRID) [PMID 28514442, 33961781].